Organism: Homo sapiens
Source: miEAA, GO Annotations indirect mature

microRNAs (10):
hsa-let-7f-5p hsa-miR-1233-3p hsa-miR-127-5p hsa-miR-335-5p hsa-miR-4533 hsa-miR-4681 hsa-miR-4691-3p hsa-miR-4747-5p hsa-miR-5196-5p hsa-miR-7843-3p

microRNA set: myosin tail binding (GO:0032029)
